Organism: Rattus norvegicus
Source: Gene Ontology annotations
Aspect: biological process
Evidence codes: ISO sequence orthology

Genes annotated directly (1):
- Vps35 (VPS35 retromer complex component): involved in, ISO

GO term: negative regulation of late endosome to lysosome transport
Any process that stops, prevents or reduces the frequency, rate or extent of late endosome to lysosome transport.
Identifier: GO:1902823
Synonyms: down regulation of late endosome to lysosome transport; down-regulation of late endosome to lysosome transport; downregulation of late endosome to lysosome transport
Parent terms: is a regulation of late endosome to lysosome transport; is a negative regulation of vacuolar transport
Regulates: negatively regulates late endosome to lysosome transport
